Organism: Mus musculus
Source: DoRothEA, low-confidence levels D and E
Confidence scale: A (highest, curated) to E (lowest, predicted from motifs or co-expression)

Confidence E, positive mode of regulation (341):
Cmtr1 Letmd1 Nup43 Mcm5 Cdk5rap1 Pigg Ogfod3 Gtf3c2 Rcor3 Nsmce4a Gk5 Kdm2a Vps11 Smarcd2 Unkl Trmt2b E4f1 Wdr19 Kdm4b Slc35e3 Zkscan6 Fkbp15 Smarcd1 Ermap Chrnb2
Ermardl2 Nfatc2ip Dcaf11 3110040N11Rik Suv39h1 Anxa9 Wdr81 Golgb1 Rnf31 Tubgcp5 Bckdha Mmp24 Nudt16l2 Zfp142 Szt2 Vps39 Gigyf1 Neu3 Trim24 Zfy1 Eprs1 Sdr39u1 Rpap1 Klhl36 Fam193a
Slc24a1 Pdpk1 Wdr37 Orc2 Zfp641 Mavs Fbxw2 Guca1b Setd1b Brd1 Mthfsd Mtmr4 Hgsnat Crem Xpo6 Cactin Bbs1 Zfp941 Dmac2l Pigo Zfp612 Slc12a9 Prr14l Abat Snrnp200
Pias3 Ermard Arsg Rnft1 Cpsf7 Mpv17l Akap8 Zc3h10 Sltm Zdhhc6 Ubap1l Usp19 Rslcan18 Cbs Strada Las1l Spsb3 Prdm11 Nfx1 Flvcr2 Wdfy2 Tsc2 Zfp839 Aspscr1 Galns
Fbxo38 Jade2 Tmem87a Cdk13 Chaf1a Crtc1 Prpf8 Cox19 Phactr4 Pcbd2 Heatr5b Mms19 Pdcd6 Edrf1 Neurl4 Fn3krp Phf12 Avl9 Dgcr8 Ppp5c Tmub2 Mau2 Kdm3b Pole Sfxn5
Ddx51 Gorasp1 Abca5 Taf1c Polr3h Phka2 Mettl3 Plin4 Pex16 Zfyve26 Zzef1 Tubgcp6 Mapkapk5 Chfr Ulk3 Spg7 Ctns Dhodh Amer1 Hif1an Smcr8 Tepsin Mettl25b Taf6l Mlycd
LTO1 Dpf2 BC004004 Drc4 Herc2 Ripk1 Zfp276 Fam120b Upf3a Zfp335 Relch Mtmr14 Ccdc188 Pcnt Dgcr6 Kat14 Wdr20 H6pd Kmt2b Mterf4 Bsn BC017158 Ing5 Sfxn2 Cdan1
Ten1 Arid1a Maea Patz1 Kctd18 Setd4 Mcm3ap Txnrd2 Dhx16 Zfp740 Ehmt1 Trmo Ncbp3 Tsen2 Zfp646 N4bp1 Exoc3 Fus Trim66 Nhlrc3 Zer1 Nup214 Arfgap2 Rbm33 Zfp169
Trpc4ap Mdc1 Golga1 Rer1 Tirap Dcst1 Slc16a5 Setdb1 Rad54l2 Paxip1 Prdm2 Trim41 Kansl3 Lhx4 Zfp446 Kat5 Get4 Gemin4 Ikbkg Entpd5 Kcnab3 Gpatch8 Oard1 Slc9a8 Hectd4
Ap5b1 Uvssa Atg13 Bcl2l15 Qrich1 Khnyn Cc2d1b Prodh Vps52 Luc7l2 Asb13 Masp2 Zfp763 Mon1b Ankrd52 Anapc5 Irak4 Zfp956 Gle1 Nop9 Tmem192 Tbp Ankfy1 Mbd6 Lrig2
Fahd2a Lrch3 Tmem164 Psme3ip1 Nrde2 Sfswap Nol9 Ift122 Coq8b Ankrd49 Tnpo2 Apom Fbrs Ccdc97 Inpp5k Stk16 Mkrn2os Coq4 Mccc2 Garin1a Nagpa Socs7 Zfp687 Sfpq Kmt2d
Ccdc57 Trmt44 Gtf2ird2 Setd6 Arhgef11 Dhtkd1 Tada2a Zbtb40 Ubn1 Mre11a Hrob Snx15 Ralgapa2 Smim7 Trim56 Bclaf3 Ssh2 Qtrt2 Pex11b Shmt1 Cnppd1 Plekhg4 Secisbp2 Lrrc47 Tex261
Zfp7 Marchf6 Srcap Wdr11 Tubgcp3 Unc5cl Rpain Spdye4b Tssk4 Dido1 Dnajb12 Mppe1 Ankle2 Zfy2 Nudt16 Rnpc3 Zfp3 Spdye4a Anapc2 Zc3h4 Ppwd1 Zscan25 Klhdc4 Ppil2 Fam221a
Rab40c Tmem138 Tigd5 Asb16 Fcsk Brd9 Ankmy1 Spns1 Hectd3 Wdr20rt Ube4b Xpc Ddx59 Adhfe1 Zscan29 Coq6

Transcription factor: Zxdc (ZXD family zinc finger C)
